Organism: Homo sapiens
Source: Harmonizome dataset GeneRIF Biological Term Annotations
Set type: biological term
Association: gene-biological term associations from literature-supported statements describing functions of genes
Measurement: association by literature curation

Genes (12):
BCL2, CASP3, CCL5, CDKN1A, CXCL12, CXCR4, EGR1, MMP9, NFE2L2, RIPK1, RIPK3, TXNRD1

Gene set: shikonin
A naphthoquinone that has formula C16H16O5. (Chemical Entities of Biological Interest Ontology, CHEBI_81068)
